Set: MPT_INCREASED_PHEOCHROMOCYTOMA_INCIDENCE
Species: Mus musculus
Database: MSigDB 2026.2.Mm, tumour phenotype ontology
Description: greater than the expected number of a benign neoplasm derived from adrenal medullary cells, occurring in a specific population in a given time period; usually associated with hypertension
Exact source: MP:0002050

Members (9):
- Ret (ret proto-oncogene)
- Braf (B-Raf proto-oncogene, serine/threonine kinase)
- Hmgn1 (high mobility group nucleosomal binding domain 1)
- Nf1 (neurofibromin 1)
- Rb1 (RB transcriptional corepressor 1)
- Men1 (multiple endocrine neoplasia 1)
- Dkc1 (dyskeratosis congenita 1, dyskerin)
- Pten (phosphatase and tensin homolog)
- Cdkn2c (cyclin dependent kinase inhibitor 2C)
